Organism: Homo sapiens
Source: ChEA3 tissue library, liver
Content: genes co-expressed with the factor in samples of this tissue

Co-expressed genes (300):
PTPN1 IER3 DPYSL4 POFUT4 VIM RASSF8 ENO2 PPP1R18 AKT3 CFAP96 GFPT2 PLAUR TGFB1 HRH1 TNFAIP6 RBMS2 NBL1 PLAT GPR176 KLF7 COL8A1 INHBA PFKFB3 SWAP70 ITGA5
TPM4 METRNL DENND3 RIPK2 P4HA3 KIRREL1 MMP2 NRIP3 NCS1 PFKP SPOCK1 RHOQ AMPD3 STC2 CACNB3 KCTD10 CXCL8 SERPINE1 RPSAP52 PAM DGKH CDH13 NYAP1 ABR APP
ARAP3 SRPX2 ADM RALA SFXN3 IL1A SH3PXD2B DDIT4 SLC35E4 YEATS2 PLEKHG5 STC1 CYBRD1 SMTN YBX3 OSMR ARHGEF10 SYDE1 DDX50 RNF19B PNMA2 AFAP1L1 HDAC7 CSF3 HOMER3
SNAI1 TFPI2 MEDAG PHLDB1 CAMSAP2 DDR2 PMEPA1 PROCR CLMP ARSJ PDLIM7 HILPDA LDHA LATS2 EEF1A1 SAMD8 FMNL3 RAB11FIP5 HTRA3 WDR45B WWTR1 PTPN14 IFNE WDR47 MT3
HSPG2 CSNK1E LEP MXRA7 ITGBL1 CDH11 PDLIM4 FKBP9 MAML2 LRRC49 LIF KIAA0753 MTHFD1L GLTP CEMIP CCNI FZD1 FBXO32 RNF145 ABL2 CLIC4 PPFIA4 TMSB10 MCAM AXL
HSPB2 CACNB1 SLC6A6 DCN CRTAP ANGPTL4 IGFBP5 ESYT2 DNAJC18 NIBAN2 GLIS3 XYLT1 ADAM12 NOTCH3 SPATS2 PCDHGA12 MPP2 ZEB1 MYO5A RASD2 DHX40 GPR173 TIPE3 ISLR SLC4A7
VGLL4 ABI3BP HK2 NAV1 DLG4 ABL1 CUL4B COL13A1 PRDM8 LIMK1 TBC1D1 FAP LIMS4 CTTNBP2NL CNTNAP1 PGM2 ADAM17 ZNF532 SH3RF3 PARVA SH3GLB1 ZBTB4 SPRED3 RP11-382A20.3 PRKD3
CDCA7L PDGFRA CSGALNACT2 AFAP1 TLCD3A THBS2 PTX3 SPRED1 ZDHHC13 TGFBI CAVIN1 ACTN1 MAP1B MMP14 DYNC1I2 AEBP1 ADAMTS4 SRPX TWIST1 CLCF1 PLCB3 NFATC4 DENND5A TMEM132A OSBPL5
SPACDR PHF21A SUSD6 FLNA TGFB1I1 CXCL3 SYN2 IFNGR2 ASPHD2 ELF4 TRPC1 CLDN11 MMP3 AC063976.7 UAP1L1 VAMP3 COTL1 FRMPD4 CEP170 MYO9B KLF17 RCN3 MSANTD3 SPIRE1 PLP2
BTN2A1 STK32B RHBDF2 RHCG POPDC1 CDCP1 LHX6 TRAF3IP2 FCHSD1 ASAP1 MYOF GPR161 TSHZ3 HAS1 ARMC9 PLPP4 PPP1R14C HOXC4 TRIM46 CFAP36 SGCB TUBB6 MSRB3 ADPRHL1 KRT80
FHOD1 ADAMTS7 FBLIM1 SEL1L3 EFEMP2 SULF1 FOXC1 RP11-314N13.10 MMP19 SLC16A3 LUZP1 PRDM4 ZSWIM4 ITGB5 DNASE1L1 KCTD9 BNC2 ARHGEF19 KCMF1 RAI14 MAP7D1 SSC5D RAB23 MARVELD1 ITGA8
SLC9A5 UBE2Z TRIO CACNA2D1 SLC9A1 PRRX1 ADGRL4 STON1 ANKIB1 ITPRIP DNAH10 ITGA2 EPHB2 EFEMP1 MRAS RLF EIF4H STK38L GNG12 HSPB7 BMAL2 CREB5 ICAM1 NMB SMAD3

Transcription factor: BHLHE41 (basic helix-loop-helix family member e41)
